Set: Skeletal Ewing sarcoma ORPHA:319
Species: Homo sapiens
Database: Enrichr library Orphanet Augmented 2021
Set type: genes associated with a disease
Resource: http://www.orphadata.org/

Genes (105):
ADAMTS12, ADAMTS7, ADAMTS9, ADGRA2, ADGRL2, ADGRL4, AEBP1, AMOTL1, ANGPTL2, APLN, ARHGAP23, BCL6B, BGN, CAVIN1, CCN2, CDH11, CLEC14A, COL1A2, COL27A1, COL4A1, COL4A2, COL5A1, COL5A2, CPXM1, CTHRC1,
CYYR1, DDR2, DPYSL3, DZIP1, ECSCR, EHD2, EPB41L2, ERG, ETV1, ETV4, ETV5, EWSR1, FBN1, FBXL7, FGFR1, FKBP10, FLI1, FLNC, FSCN1, FSTL1, GJA1, GJA5, HMCN1, HSPA12B, HSPG2,
HTRA3, ILF3, IPO5, KANK2, KDR, KIF7, KIRREL1, LAMA4, LAMB1, LDB2, LHFPL6, LOXL2, MCAM, MDFI, MFAP2, MMP14, MMP2, MRC2, NES, NFATC4, NID1, NID2, P3H3, PALM2AKAP2, PCDH18,
PLAT, PODXL, POSTN, PPFIBP1, PXDN, RAMP2, RASIP1, RBFOX2, RCN1, RGS5, RHOJ, ROBO4, SERPINH1, SFRP1, SHANK3, SMTN, SPRY2, SPRY4, SPTBN1, SRPX, SYDE1, TCF12, TEK, TGFB1I1, THY1,
TIE1, TPM2, TPM4, ZNF423, ZNF521
